Gene list: Nijmegen breakage syndrome
Species: Homo sapiens
Database: Enrichr library Rare Diseases AutoRIF ARCHS4 Predictions
Set type: genes associated with a disease
Resource: https://amp.pharm.mssm.edu/geneshot/

Genes (200):
ERCC6L AURKB IQGAP3 TSR1 TPX2 TTK HNRNPF DHFR LMNB2 CHAF1A CTPS1 NCAPG2 ECT2 ORC1 CCT5 EXO1 AHCY HSPD1 PFAS PLK4 NSUN2 XPO1 HEATR1 PLK1 CCT7
KIF23 SHCBP1 UTP20 BIRC5 RFWD3 NONO LARP1 PRPF8 TMPO TOPBP1 EIF4G1 G3BP1 CCT6A CCT3 MCM4 SERBP1 SPAG5 SRSF1 KIFC1 LRPPRC POLD1 HNRNPAB KIF14 TCF19 PARP1
SMC1A CIP2A PPRC1 MKI67 DSCC1 IARS1 HCFC1 MELK BRCA2 GART PA2G4 POLE URB2 CSE1L NDC1 KIF2C DDX21 DHX9 ZWINT CAD TIMELESS RRM2 MCM7 MCM10 FEN1
XRCC5 RACGAP1 GCN1 UBA2 NAA50 CCNF ABCE1 KIF22 NCAPD3 RAN IPO7 TARS1 PRC1 TTF2 DARS2 BUB1B MYBBP1A ILF3 NUP188 DEPDC1 RRP1B DDX11 TACC3 RCC2 DHX15
DHX37 CKAP5 SYNCRIP NEMP1 BUB1 WDHD1 CDCA5 PCNA MTHFD1 HNRNPA2B1 RAD54L RRM1 NSD2 FOXM1 ATAD2 DTL NOP14 E2F1 NUP210 STIP1 FBXO5 CEP55 TOP2A MYBL2 DKC1
RUMY4 GATAD2A RAD51AP1 SF3B3 SFPQ CDC6 HNRNPL NPM1 HASPIN KHSRP SMC4 MAD2L1 MCM2 BLM CCNB1 KIF20A POLA1 RCC1 EIF3A ETF1 IPO5 XPO5 U2AF2 KIF11 MASTL
INCENP XPOT SSRP1 SAE1 KIF20B ASPM CDC20 FANCI KIF15 ESPL1 CDC25A RFC3 SKA3 KIF4A TFDP1 NUP205 CNOT1 NCAPH KPNB1 STIL EIF3B NUP153 SUPT16H NCAPG SMC2
MDN1 ALYREF NCAPD2 DIAPH3 CDCA2 PTBP1 PAICS NUSAP1 TRIM28 MCM5 MCM3 LMNB1 SMARCC1 NOLC1 PRKDC HJURP CCNA2 UHRF1 ANAPC1 DEK TICRR CENPU ARHGAP11A CDCA8 HNRNPU
